Organism: Nakaseomyces glabratus CBS 138
Source: Gene Ontology annotations
Aspect: biological process
Evidence codes: IMP mutant phenotype

Genes annotated directly (1):
- CYB2 (L-lactate dehydrogenase (cytochrome)): acts upstream of or within, IMP PMID:21931845

GO term: acquisition of nutrients from host
The process that begins with the production and formation of structures and molecules in an organism that are required for the acquisition and utilization of nutrients from its host organism, and the ends with the acquirement of the nutrients. The host is defined as the larger of the organisms involved in a symbiotic interaction.
Identifier: GO:0044002
Parent terms: is a biological process involved in interaction with host
